Set: 18410693-TableS3
Species: Homo sapiens
Database: Harmonizome dataset GeneSigDB Published Gene Signatures
Study: PMID:18410693
Link: http://genesigdb.org/genesigdb/signaturedetail.jsp?signatureId=18410693-TableS3
Set type: PubMedID
Association: gene-PubMedID associations by PubMedID of publication reporting gene signature
Measurement: association by data aggregation

Genes (75):
SNAP47, PSTPIP2, ECM1, NREP, NRP1, LIMD1, INPP4B, PIEZO1, FBXW7, MYO5C, IPO11, ABL1, RAB11A, BAHCC1, IFT38, GYPC, MMP28, CHN2, SPATS2L, INPP1, FXYD5, ZC3H7A, ITGA6, TAPBPL, TMEM204,
TNIP1, GIMAP6, SPRED2, PRX, TRAM2, FYN, HTRA2, NR3C2, MUC4, JCHAIN, CCND2, SEMA6A, ZNF827, CNN3, TPP1, JPH1, CDS2, IFITM3, BMPR1B, DCTN4, SLC2A5, TBX21, LAIR1, PAWR, PON2,
CASP10, GIMAP5, LCP2, PRKCA, SPARC, PPP6R1, LTBR, ATP10A, CTDSPL, IDI1, ADCY3, TUBA4A, PRKCH, NIBAN1, IL18BP, SLC48A1, CD99, ST3GAL5, STX3, ADGRF1, TNFRSF1B, TSPAN7, CDC16, ITGAE, CALM1
